Organism: Homo sapiens
Source: Enrichr library lncHUB lncRNA Co-Expression
Set type: genes whose expression correlates most with the named gene across public RNA-seq samples
Resource: https://amp.pharm.mssm.edu/lnchub/

Genes (100):
- RFX8 (regulatory factor X8)
- C8orf88 (chromosome 8 open reading frame 88)
- RAB9B (RAB9B, member RAS oncogene family)
- PRRT2 (proline rich transmembrane protein 2)
- CEND1 (cell cycle exit and neuronal differentiation 1)
- C3orf70 (chromosome 3 open reading frame 70)
- SCAMP5 (secretory carrier membrane protein 5)
- ASB2 (ankyrin repeat and SOCS box containing 2)
- PPP2R2B (protein phosphatase 2 regulatory subunit Bbeta)
- C1orf216 (chromosome 1 open reading frame 216)
- UNC13A (unc-13 homolog A)
- NMNAT2 (nicotinamide nucleotide adenylyltransferase 2)
- MTUS2 (microtubule associated scaffold protein 2)
- TSPOAP1 (TSPO associated protein 1)
- TTC7B (tetratricopeptide repeat domain 7B)
- FRRS1L (ferric chelate reductase 1 like)
- ZCCHC18 (zinc finger CCHC-type containing 18)
- STXBP5L (syntaxin binding protein 5L)
- FAM219A (family with sequence similarity 219 member A)
- BEND6 (BEN domain containing 6)
- TNPO2 (transportin 2)
- GNAO1 (G protein subunit alpha o1)
- ARMCX4 (armadillo repeat containing X-linked 4)
- SLC24A3 (solute carrier family 24 member 3)
- DCX (doublecortin)
- IGSF9B (immunoglobulin superfamily member 9B)
- MAPRE3 (microtubule associated protein RP/EB family member 3)
- KLC1 (kinesin light chain 1)
- C14orf132 (chromosome 14 open reading frame 132)
- ICA1L (islet cell autoantigen 1 like)
- DIRAS1 (DIRAS family GTPase 1)
- DLG4 (discs large MAGUK scaffold protein 4)
- NIM1K (NIM1 serine/threonine protein kinase)
- TUBG2 (tubulin gamma 2)
- FBXL22 (F-box and leucine rich repeat protein 22)
- GRIK5 (glutamate ionotropic receptor kainate type subunit 5)
- EVI5L (ecotropic viral integration site 5 like)
- CAMK2G (calcium/calmodulin dependent protein kinase II gamma)
- WASF1 (WASP family member 1)
- INKA2 (inka box actin regulator 2)
- KRT38 (keratin 38)
- INA (internexin neuronal intermediate filament protein alpha)
- CLIP3 (CAP-Gly domain containing linker protein 3)
- NCS1 (neuronal calcium sensor 1)
- MAP1B (microtubule associated protein 1B)
- USP11 (ubiquitin specific peptidase 11)
- KCNAB3 (potassium voltage-gated channel subfamily A regulatory beta subunit 3)
- MAP1A (microtubule associated protein 1A)
- PRRT1 (proline rich transmembrane protein 1)
- PTCHD1 (patched domain containing 1)
- POMGNT2 (protein O-linked mannose N-acetylglucosaminyltransferase 2 (beta 1,4-))
- ZNF711 (ZFX family zinc finger ZNF711)
- CNTNAP1 (contactin associated protein 1)
- PSD (pleckstrin and Sec7 domain containing)
- MLLT11 (MLLT11 transcription factor 7 cofactor)
- TCEAL2 (transcription elongation factor A like 2)
- REEP2 (receptor accessory protein 2)
- DNAJC18 (DnaJ heat shock protein family (Hsp40) member C18)
- SNAP91 (synaptosome associated protein 91)
- FAM131A (family with sequence similarity 131 member A)
- CNKSR2 (connector enhancer of kinase suppressor of Ras 2)
- TCEAL6 (transcription elongation factor A like 6)
- GDI1 (GDP dissociation inhibitor 1)
- MPRIP (myosin phosphatase Rho interacting protein)
- DACT3 (dishevelled binding antagonist of beta catenin 3)
- TMEM240 (transmembrane protein 240)
- ACSM6 (acyl-CoA synthetase medium chain family member 6)
- SLC7A1 (solute carrier family 7 member 1)
- TTLL7 (tubulin tyrosine ligase like 7)
- ADGRB2 (adhesion G protein-coupled receptor B2)
- PPP1R3F (protein phosphatase 1 regulatory subunit 3F)
- ACAP3 (ArfGAP with coiled-coil, ankyrin repeat and PH domains 3)
- KIF1A (kinesin family member 1A)
- SUGP2 (SURP and G-patch domain containing 2)
- DMPK (DM1 protein kinase)
- ANKDD1A (ankyrin repeat and death domain containing 1A)
- INPP4A (inositol polyphosphate-4-phosphatase type I A)
- SPEG (striated muscle enriched protein kinase)
- GNAZ (G protein subunit alpha z)
- SLC9A6 (solute carrier family 9 member A6)
- PM20D1 (peptidase M20 domain containing 1)
- MPP2 (MAGUK p55 scaffold protein 2)
- NRXN3 (neurexin 3)
- RNF112 (ring finger protein 112)
- UPK1A (uroplakin 1A)
- TRIM46 (tripartite motif containing 46)
- SEPTIN8 (septin 8)
- JPH2 (junctophilin 2)
- TMEM35A (transmembrane protein 35A)
- CAND2 (cullin associated and neddylation dissociated 2 (putative))
- FAM78B (family with sequence similarity 78 member B)
- BRSK1 (BR serine/threonine kinase 1)
- CPT1C (carnitine palmitoyltransferase 1C)
- DNAJB5 (DnaJ heat shock protein family (Hsp40) member B5)
- UPK2 (uroplakin 2)
- DGKG (diacylglycerol kinase gamma)
- PKD1 (polycystin 1, transient receptor potential channel interacting)
- ZBTB47 (zinc finger and BTB domain containing 47)
- SIGLEC5 (sialic acid binding Ig like lectin 5)
- SV2A (synaptic vesicle glycoprotein 2A)

Gene list: MTUS2-AS1
